# common myeloid progenitor cell proliferation

Organism: Macaca mulatta
Source: Gene Ontology annotations
Aspect: biological process
Evidence codes: IEA electronic annotation

The multiplication or reproduction of common myeloid progenitor cells, resulting in the expansion of a cell population. A common myeloid progenitor cell is a progenitor cell committed to the myeloid lineage.

Genes annotated directly (2):
- BAP1 (BRCA1 associated deubiquitinase 1): involved in, IEA
- NR4A3 (nuclear receptor subfamily 4 group A member 3): involved in, IEA

Identifier: GO:0035726
Parent terms: is a cell population proliferation
